# Lmnb1

Organism: Mus musculus
Source: miEAA, miRTarBase mature

microRNAs (3):
mmu-miR-23b-3p, mmu-miR-23a-3p, mmu-miR-297a-5p
